Organism: Xenopus laevis
Source: Gene Ontology annotations
Aspect: biological process
Evidence codes: ISS sequence or structural similarity

Genes annotated directly (3):
- alx1.L (ALX homeobox 1 L homeolog): acts upstream of or within, ISS
- loxl2.L (lysyl oxidase like 2 L homeolog): acts upstream of or within, ISS
- olfm1.S (olfactomedin 1 S homeolog): acts upstream of or within, ISS

GO term: positive regulation of epithelial to mesenchymal transition
Any process that increases the rate, frequency, or extent of epithelial to mesenchymal transition. Epithelial to mesenchymal transition is where an epithelial cell loses apical/basolateral polarity, severs intercellular adhesive junctions, degrades basement membrane components and becomes a migratory mesenchymal cell.
Identifier: GO:0010718
Parent terms: is a regulation of epithelial to mesenchymal transition; is a positive regulation of cell differentiation; is a positive regulation of multicellular organismal process
Regulates: positively regulates epithelial to mesenchymal transition
